Organism: Homo sapiens
Source: Enrichr library DepMap CRISPR GeneDependency CellLines 2023
Set type: genes whose CRISPR knockout reduces the fitness of a cancer cell line
Resource: https://depmap.org/

Genes (357):
COX14, PRPF39, NAA30, CNOT9, RPUSD4, TSPYL5, POM121, ATP5MG, UBIAD1, CMIP, NME6, ZC3H13, MIMS1, MRPS26, ISCA1, SREK1, PROCA1, NDUFAF7, MRPL19, SUGP2, RSAD1, MRM2, CCDC51, ZMYND8, LEMD2,
CLCC1, UQCR10, ZNF511, IBA57, PDCL3, NUP35, MDH2, MRPS25, VCL, EPOP, CYP2A13, ITGB1, UMPS, RARS2, NASP, LSM12, PRORP, FKBP1A, RBM15, KPNA2, TLCD1, KCTD10, RELA, PDSS2, MRPL48,
FAHD2A, TXNDC9, ARHGAP11A, COXFA4, UBA5, CSH2, ATP23, CHD8, LARS2, AIFM1, FADD, TRMT10C, ZNF468, PAK2, SPTSSA, VPS4A, QRSL1, DNAJA1, YAP1, TAF1D, SEPSECS, SCNM1, VPS36, MRPS6, MRPS18C,
NDUFB8, RB1CC1, PC, TIPARP, PYURF, SLC25A33, MRPL40, LIN7C, IL3, MRPL23, MARCHF5, GRSF1, CNOT11, TOX4, NDUFA6, EEFSEC, NFE2L3, SLC30A9, NISCH, FAM25A, TWNK, CNOT2, NSMCE1, MRPL15, COX6B1,
STARD7, USE1, COG4, UBE2V1, WARS2, AARS2, PPA2, PTMS, MRPL47, KLHL11, MRPS7, ZFX, GPAT2, AURKAIP1, ITGAV, MRPL58, NIPBL, MZT2A, C1QTNF4, GOT2, MRPL18, TRAPPC13, CFDP1, NOA1, GSTM4,
ERAL1, FGFR1, ALG10B, NDUFS2, BRCA1, IDH3A, EFNA3, SOWAHC, ATP5ME, C1QBP, RAB7A, HARS2, ATP5PF, RBM10, LMNA, LIAS, TIMMDC1, NDUFA8, NDUFAF3, FBLIM1, KRAS, STAG2, NDUFV2, DLD, MRPL2,
MTIF2, MRPL50, GCN1, RAPGEF1, MRPL28, GATC, FPGS, SMIM7, PTK2, ITGB3, RCC1L, PRCC, NDUFB11, HOXD11, MANF, COASY, TSFM, NSUN4, BARD1, UQCRQ, COX10, TXNRD1, NDUFA2, PDS5A, KATNB1,
CDK6, SRRM2, UQCRB, NDUFB6, SOX15, MRPL51, CIT, MAST1, NDUFAF4, GPATCH1, TAF4, GJA3, COX6C, NPEPPS, RPIA, NDUFS3, HNRNPUL2, AHCYL1, NDUFA1, CIRSR, MRPL24, SRRD, TEFM, FOSL1, SLC1A5,
PHF12, DARS2, TADA2A, ARID2, TLN1, SLC2A1, NDUFS1, PIGS, PFKL, SLC31A1, MRPL17, HSD17B10, TMCO6, NFRKB, COX18, NCOA4, MRPL44, EIF5AL1, COX4I1, TAPT1, SUCO, PAGR1, POLG2, METTL17, NDUFB4,
ATXN10, PTCD1, UBE2S, CLUH, FRG2C, GADD45GIP1, PIK3R4, GCSH, BRCA2, NUTM2A, QRICH1, POLG, ESCO2, CTDNEP1, EAF1, LGALS9, PET117, ATP5PO, DLST, SEPHS2, WAPL, LST1, CHMP1A, PGLS, CYC1,
XYLT2, IMPDH2, NDUFC1, SLC1A3, RNF40, NDUFB5, CEP97, RRAGA, MTERF4, POTED, FAM50A, DHX30, MICOS10, UXS1, DHODH, COA3, REV3L, MYO18A, COX8A, DDX19A, JUNB, VPS54, NFU1, THOC6, VOPP1,
CRACDL, SDHAF1, MRPS9, MRPS31, OR4B1, MT2A, SCYL1, PARS2, PRDX1, GPI, ZNF143, TYRO3, FARS2, GMNN, BOLA3, MRPL46, MRPL14, NDUFV1, CNIH4, SP9, MRPL16, METTL15, COA5, BLTP2, SEC62,
SLC38A2, SPAG5, COA6, ARID4B, GLUL, NFYA, MRPS27, ZNF486, MRPL3, CS, SDHB, NDUFA10, MRPS35, SAP130, MRPS18B, CNOT7, GGNBP2, LCE3A, AMY2A, FERMT2, PDE12, WDR48, SLC25A51, ISYNA1, AGAP2,
TRIP13, EARS2, SLC25A38, UFM1, VPS39, SNX27, FAF2, COQ2, USP1, CAD, OR4C46, IER3IP1, OR1E2, LIN54, WDTC1, GON4L, MRPS28, COX11, SLIRP, MIPEP, COA7, PALB2, GFM1, GLRX5, UBR5,
MRPL20, COQ5, ACAD9, BCS1L, SLC25A26, TKT, ALDOC

Gene set: JHH-6
